increased regulatory T cell number
Mus musculus, Mouse Genome Informatics, Mammalian Phenotype annotations of single-gene genotypes

greater number of the specialized subpopulation of T cells that act to suppress activation of the immune system and thus maintain immune system homeostasis and prevent pathological self-reactivity

Identifier: MP:0004973
Synonyms: increased suppressor T cell number; increased Treg cell number
Parent terms: is a abnormal regulatory T cell number; is a increased T cell number
Child terms with annotated genes: increased CD4-positive, CD25-positive, alpha-beta regulatory T cell number (33)

Genes whose perturbation gives this phenotype (23):
- Mir146 (microRNA 146): Mir146<tm1.1Bal>/Mir146<tm1.1Bal> PMID:20850013
- Pi16 (peptidase inhibitor 16): Pi16<Gt(OST292194)Lex>/Pi16<Gt(OST292194)Lex>
- Txnip (thioredoxin interacting protein): Txnip<tm1Yu>/Txnip<tm1Yu> PMID:15723808
- Lrba (LPS-responsive beige-like anchor): Lrba<Gt(OST69142)Lex>/Lrba<Gt(OST69142)Lex> PMID:27824136
- Hbs1l (Hbs1-like (S. cerevisiae)): Hbs1l<tm1a(KOMP)Wtsi>/Hbs1l<tm1a(KOMP)Wtsi>
- Tgfb1 (transforming growth factor, beta 1): Tgfb1<tm1(Tgfb3)Kul>/Tgfb1<tm1(Tgfb3)Kul> PMID:24056369
- Il2 (interleukin 2): Il2<tm1Hor>/Il2<tm1Hor> PMID:23805138
- Ptpn22 (protein tyrosine phosphatase, non-receptor type 22 (lymphoid)): Ptpn22<tm1.1Draw>/Ptpn22<tm1.1Draw> PMID:23619366; Ptpn22<tm1.1Draw>/Ptpn22<+> PMID:23619366
- Pdcd1 (programmed cell death 1): Pdcd1<tm1.1Shr>/Pdcd1<tm1.1Shr> PMID:17911591
- Fgl2 (fibrinogen-like protein 2): Fgl2<tm1Pam>/Fgl2<tm1Pam> PMID:18097026
- Sytl1 (synaptotagmin-like 1): Sytl1<tm1a(KOMP)Wtsi>/Sytl1<tm1a(KOMP)Wtsi> PMID:24652767
- Trex1 (three prime repair exonuclease 1): Trex1<tm1.1Fwpe>/Trex1<tm1.1Fwpe> PMID:25848017
- Bcl2l11 (BCL2 like 11): Bcl2l11<tm1.1Ast>/Bcl2l11<tm1.1Ast> PMID:23805138
- Cd5 (CD5 antigen): Cd5<tm1Cgn>/Cd5<tm1Cgn> PMID:22904299
- Ptgdr (prostaglandin D receptor): Ptgdr<tm1Sna>/Ptgdr<tm1Sna> PMID:28630327
- Il1rl2 (interleukin 1 receptor-like 2): Il1rl2<tm1Hblu>/Il1rl2<tm1Hblu> PMID:28327619
- Cd247 (CD247 antigen): Cd247<tm2.1Lov>/Cd247<tm2.1Lov> PMID:22945921
- Nfatc1 (nuclear factor of activated T cells, cytoplasmic, calcineurin dependent 1): Nfatc1<tm1.1Fbs>/Nfatc1<tm1.1Fbs> PMID:32986812
- Lrrc8a (leucine rich repeat containing 8A VRAC subunit A): Lrrc8a<tm1.1Geha>/Lrrc8a<tm1.1Geha> PMID:24752297
- Ikbkb (inhibitor of kappaB kinase beta): Ikbkb<em1Macc>/Ikbkb<em1Macc> PMID:30337470; Ikbkb<em1Macc>/Ikbkb<+> PMID:30337470
- Il36g (interleukin 36G): Il36g<tm1Lex>/Il36g<tm1Lex> PMID:28327619
- Setd5 (SET domain containing 5): Setd5<tm1a(EUCOMM)Wtsi>/Setd5<+>
- Ctsl (cathepsin L): Ctsl<tm1Cptr>/Ctsl<tm1Cptr> PMID:19664906

Further genes annotated to more specific terms (32):
Duoxa2, C9orf72, Pax5, Cttnbp2, Nup210, Zscan10, Pclaf, Lair1, Sack1h, Zap70, Dcaf15, Mmp20, Pepd, Dph6, Spred1, Foxn4, Bach2, Diaph1, Cd22, Arpc1b, Themis, Cog6, Arhgef1, Siglecg, Ncf2,
Gmds, Tap1, Ltn1, Il27, Krt1, Pik3r1, Sik3
